# VIM

Organism: Homo sapiens
Source: miEAA, NPInter precursor

microRNAs (2):
- hsa-mir-1301
- hsa-mir-320a
